Organism: Homo sapiens
Source: miEAA, miRPathDB GO Molecular function mature

microRNAs (12):
hsa-miR-1-3p, hsa-miR-133a-3p, hsa-miR-133b, hsa-miR-155-5p, hsa-miR-21-5p, hsa-miR-218-5p, hsa-miR-222-3p, hsa-miR-5188, hsa-miR-6072, hsa-miR-615-3p, hsa-miR-6891-3p, hsa-miR-9-5p

microRNA set: actin binding
